Organism: Saccharomyces cerevisiae S288C
Source: Saccharomyces Genome Database phenotype annotations (part 2 of 2)

Genes whose perturbation gives this phenotype, continued:
- PCL2: null, homozygous diploid, systematic mutation set PMID:23403841
- PDC1: null, homozygous diploid, systematic mutation set PMID:23403841
- PDH1: null, homozygous diploid, systematic mutation set PMID:23403841
- PDR17: null, homozygous diploid, systematic mutation set PMID:23403841
- PET100: null, homozygous diploid, systematic mutation set PMID:23403841
- PET117: null, homozygous diploid, systematic mutation set PMID:23403841
- PET309: null, homozygous diploid, systematic mutation set PMID:23403841
- PEX19: null, homozygous diploid, systematic mutation set PMID:23403841
- PEX32: null, homozygous diploid, systematic mutation set PMID:23403841
- PFA4: null, homozygous diploid, systematic mutation set PMID:23403841
- PFK26: null, homozygous diploid, systematic mutation set PMID:23403841
- PFS1 (Pfs1p): null, homozygous diploid, systematic mutation set PMID:23403841
- PGM2: null, homozygous diploid, systematic mutation set PMID:23403841
- PHB2: null, homozygous diploid, systematic mutation set PMID:23403841
- PHD1: null, homozygous diploid, systematic mutation set PMID:23403841
- PHO13: null, homozygous diploid, systematic mutation set PMID:23403841
- PIC2: null, homozygous diploid, systematic mutation set PMID:23403841
- PIN4: null, homozygous diploid, systematic mutation set PMID:23403841
- PKH2: null, homozygous diploid, systematic mutation set PMID:23403841
- PLB1: null, homozygous diploid, systematic mutation set PMID:23403841
- PLC1: null, homozygous diploid, systematic mutation set PMID:23403841
- PMU1: null, homozygous diploid, systematic mutation set PMID:23403841
- PNT1: null, homozygous diploid, systematic mutation set PMID:23403841
- POR2: null, homozygous diploid, systematic mutation set PMID:23403841
- POT1: null, homozygous diploid, systematic mutation set PMID:23403841
- PPH22 (phosphoprotein phosphatase 2A catalytic subunit PPH22): null, homozygous diploid, systematic mutation set PMID:23403841
- PPN2: null, homozygous diploid, systematic mutation set PMID:23403841
- PRM4: null, homozygous diploid, systematic mutation set PMID:23403841
- PRX1: null, homozygous diploid, systematic mutation set PMID:23403841
- PTC7: null, homozygous diploid, systematic mutation set PMID:23403841
- PTH1: null, homozygous diploid, systematic mutation set PMID:23403841
- PTH4: null, homozygous diploid, systematic mutation set PMID:23403841
- PTP1: null, homozygous diploid, systematic mutation set PMID:23403841
- PUB1: null, homozygous diploid, systematic mutation set PMID:23403841
- PUS4: null, homozygous diploid, systematic mutation set PMID:23403841
- PUS5: null, homozygous diploid, systematic mutation set PMID:23403841
- PUT1: null, homozygous diploid, systematic mutation set PMID:23403841
- PUT2: null, homozygous diploid, systematic mutation set PMID:23403841
- PUT7: null, homozygous diploid, systematic mutation set PMID:23403841
- PXA2: null, homozygous diploid, systematic mutation set PMID:23403841
- PXP2: null, homozygous diploid, systematic mutation set PMID:23403841
- QCR6: null, homozygous diploid, systematic mutation set PMID:23403841
- QCR7: null, homozygous diploid, systematic mutation set PMID:23403841
- QCR8: null, homozygous diploid, systematic mutation set PMID:23403841
- QDR2: null, homozygous diploid, systematic mutation set PMID:23403841
- RAD2: null, homozygous diploid, systematic mutation set PMID:23403841
- RAD34: null, homozygous diploid, systematic mutation set PMID:23403841
- RAD50: null, homozygous diploid, systematic mutation set PMID:23403841
- RAD52: null, homozygous diploid, systematic mutation set PMID:23403841
- RAD6: null, homozygous diploid, systematic mutation set PMID:23403841
- RCI37: null, homozygous diploid, systematic mutation set PMID:23403841
- RCI50: null, homozygous diploid, systematic mutation set PMID:23403841
- RCK2: null, homozygous diploid, systematic mutation set PMID:23403841
- RDI1: null, homozygous diploid, systematic mutation set PMID:23403841
- REC104: null, homozygous diploid, systematic mutation set PMID:23403841
- REE1: null, homozygous diploid, systematic mutation set PMID:23403841
- REF2: null, homozygous diploid, systematic mutation set PMID:23403841
- RGT2: null, homozygous diploid, systematic mutation set PMID:23403841
- RIF1: null, homozygous diploid, systematic mutation set PMID:23403841
- RIM15: null, homozygous diploid, systematic mutation set PMID:23403841
- RIM4: null, homozygous diploid, systematic mutation set PMID:23403841
- RMD5: null, homozygous diploid, systematic mutation set PMID:23403841
- RMT2: null, homozygous diploid, systematic mutation set PMID:23403841
- RNH203: null, homozygous diploid, systematic mutation set PMID:23403841
- RNH70: null, homozygous diploid, systematic mutation set PMID:23403841
- RNY1: null, homozygous diploid, systematic mutation set PMID:23403841
- ROF1: null, homozygous diploid, systematic mutation set PMID:23403841
- RPA34: null, homozygous diploid, systematic mutation set PMID:23403841
- RPE1: null, homozygous diploid, systematic mutation set PMID:23403841
- RPI1: null, homozygous diploid, systematic mutation set PMID:23403841
- RPL13A (60S ribosomal protein eL13 RPL13A): null, homozygous diploid, systematic mutation set PMID:23403841
- RPL15B: null, homozygous diploid, systematic mutation set PMID:23403841
- RPL19A (60S ribosomal protein eL19 RPL19A): null, homozygous diploid, systematic mutation set PMID:23403841
- RPL20B: null, homozygous diploid, systematic mutation set PMID:23403841
- RPL21B: null, homozygous diploid, systematic mutation set PMID:23403841
- RPL22B: null, homozygous diploid, systematic mutation set PMID:23403841
- RPL24B: null, homozygous diploid, systematic mutation set PMID:23403841
- RPL33B: null, homozygous diploid, systematic mutation set PMID:23403841
- RPL6B: null, homozygous diploid, systematic mutation set PMID:23403841
- RPL9A: null, homozygous diploid, systematic mutation set PMID:23403841
- RPN10: null, homozygous diploid, systematic mutation set PMID:23403841
- RPN13: null, homozygous diploid, systematic mutation set PMID:23403841
- RPN4 (stress-regulated transcription factor RPN4): null, homozygous diploid, systematic mutation set PMID:23403841
- RPS11B: null, homozygous diploid, systematic mutation set PMID:23403841
- RPS18A: null, homozygous diploid, systematic mutation set PMID:23403841
- RPS19A: null, homozygous diploid, systematic mutation set PMID:23403841
- RPS21B: null, homozygous diploid, systematic mutation set PMID:23403841
- RPS27A (40S ribosomal protein eS27 RPS27A): null, homozygous diploid, systematic mutation set PMID:23403841
- RPS30A: null, homozygous diploid, systematic mutation set PMID:23403841
- RPS4A: null, homozygous diploid, systematic mutation set PMID:23403841
- RQC2: null, homozygous diploid, systematic mutation set PMID:23403841
- RRG8: null, homozygous diploid, systematic mutation set PMID:23403841
- RRT16: null, homozygous diploid, systematic mutation set PMID:23403841
- RRT2 (diphthamide synthase): null, homozygous diploid, systematic mutation set PMID:23403841
- RRT7: null, homozygous diploid, systematic mutation set PMID:23403841
- RSM24 (mitochondrial 37S ribosomal protein mS35 RSM24): null, homozygous diploid, systematic mutation set PMID:23403841
- RTC2: null, homozygous diploid, systematic mutation set PMID:23403841
- RTN2: null, homozygous diploid, systematic mutation set PMID:23403841
- RTR1: null, homozygous diploid, systematic mutation set PMID:23403841
- RTT10: null, homozygous diploid, systematic mutation set PMID:23403841
- SAC1: null, homozygous diploid, systematic mutation set PMID:23403841
- SAC7 (GTPase-activating protein SAC7): null, homozygous diploid, systematic mutation set PMID:23403841
- SAE2: null, homozygous diploid, systematic mutation set PMID:23403841
- SAE3: null, homozygous diploid, systematic mutation set PMID:23403841
- SAM3: null, homozygous diploid, systematic mutation set PMID:23403841
- SAN1: null, homozygous diploid, systematic mutation set PMID:23403841
- SAP1: null, homozygous diploid, systematic mutation set PMID:23403841
- SAS5 (Sas5p): null, homozygous diploid, systematic mutation set PMID:23403841
- SAW1: null, homozygous diploid, systematic mutation set PMID:23403841
- SBE2: null, homozygous diploid, systematic mutation set PMID:23403841
- SCM4: null, homozygous diploid, systematic mutation set PMID:23403841
- SCO2: null, homozygous diploid, systematic mutation set PMID:23403841
- SCS22: null, homozygous diploid, systematic mutation set PMID:23403841
- SDD1: null, homozygous diploid, systematic mutation set PMID:23403841
- SDD2: null, homozygous diploid, systematic mutation set PMID:23403841
- SEA4: null, homozygous diploid, systematic mutation set PMID:23403841
- SED4: null, homozygous diploid, systematic mutation set PMID:23403841
- SET2: null, homozygous diploid, systematic mutation set PMID:23403841
- SFL1: null, homozygous diploid, systematic mutation set PMID:23403841
- SGA1: null, homozygous diploid, systematic mutation set PMID:23403841
- SGE1: null, homozygous diploid, systematic mutation set PMID:23403841
- SGF11: null, homozygous diploid, systematic mutation set PMID:23403841
- SGF29: null, homozygous diploid, systematic mutation set PMID:23403841
- SHE4 (She4p): null, homozygous diploid, systematic mutation set PMID:23403841
- SHM1: null, homozygous diploid, systematic mutation set PMID:23403841
- SHM2: null, homozygous diploid, systematic mutation set PMID:23403841
- SIL1: null, homozygous diploid, systematic mutation set PMID:23403841
- SIM1: null, homozygous diploid, systematic mutation set PMID:23403841
- SIN3: null, homozygous diploid, systematic mutation set PMID:23403841
- SIN4: null, homozygous diploid, systematic mutation set PMID:23403841
- SIS2: null, homozygous diploid, systematic mutation set PMID:23403841
- SIZ1: null, homozygous diploid, systematic mutation set PMID:23403841
- SKS1: null, homozygous diploid, systematic mutation set PMID:23403841
- SLH1: null, homozygous diploid, systematic mutation set PMID:23403841
- SLI15: null, homozygous diploid, systematic mutation set PMID:23403841
- SLM1: null, homozygous diploid, systematic mutation set PMID:23403841
- SLM2: null, homozygous diploid, systematic mutation set PMID:23403841
- SLM4: null, homozygous diploid, systematic mutation set PMID:23403841
- SLX8: null, homozygous diploid, systematic mutation set PMID:23403841
- SMA1: null, homozygous diploid, systematic mutation set PMID:23403841
- SMA2: null, homozygous diploid, systematic mutation set PMID:23403841
- SNF6: null, homozygous diploid, systematic mutation set PMID:23403841
- SPO16: null, homozygous diploid, systematic mutation set PMID:23403841
- SPO23 (Spo23p): null, homozygous diploid, systematic mutation set PMID:23403841
- SPO75: null, homozygous diploid, systematic mutation set PMID:23403841
- SPO77: null, homozygous diploid, systematic mutation set PMID:23403841
- SPR28: null, homozygous diploid, systematic mutation set PMID:23403841
- SPT10: null, homozygous diploid, systematic mutation set PMID:23403841
- SPT3: null, homozygous diploid, systematic mutation set PMID:23403841
- SPT8: null, homozygous diploid, systematic mutation set PMID:23403841
- SRL4: null, homozygous diploid, systematic mutation set PMID:23403841
- SRO77: null, homozygous diploid, systematic mutation set PMID:23403841
- SRO9: null, homozygous diploid, systematic mutation set PMID:23403841
- SRP40: null, homozygous diploid, systematic mutation set PMID:23403841
- SSE1: null, homozygous diploid, systematic mutation set PMID:23403841
- SSF1: null, homozygous diploid, systematic mutation set PMID:23403841
- SSF2: null, homozygous diploid, systematic mutation set PMID:23403841
- SSK2: null, homozygous diploid, systematic mutation set PMID:23403841
- SSN2: null, homozygous diploid, systematic mutation set PMID:23403841
- STE20: null, homozygous diploid, systematic mutation set PMID:23403841
- SUR2: null, homozygous diploid, systematic mutation set PMID:23403841
- SVL3: null, homozygous diploid, systematic mutation set PMID:23403841
- SWD1: null, homozygous diploid, systematic mutation set PMID:23403841
- SWI3: null, homozygous diploid, systematic mutation set PMID:23403841
- SWI4: null, homozygous diploid, systematic mutation set PMID:23403841
- SYO1: null, homozygous diploid, systematic mutation set PMID:23403841
- TAL1: null, homozygous diploid, systematic mutation set PMID:23403841
- TAN1: null, homozygous diploid, systematic mutation set PMID:23403841
- TAT1: null, homozygous diploid, systematic mutation set PMID:23403841
- TAZ1: null, homozygous diploid, systematic mutation set PMID:23403841
- TCA17: null, homozygous diploid, systematic mutation set PMID:23403841
- TCB1 (tricalbin): null, homozygous diploid, systematic mutation set PMID:23403841
- TDA1 (protein kinase TDA1): null, homozygous diploid, systematic mutation set PMID:23403841
- TDA11: null, homozygous diploid, systematic mutation set PMID:23403841
- TDA8: null, homozygous diploid, systematic mutation set PMID:23403841
- TDH1: null, homozygous diploid, systematic mutation set PMID:23403841
- TFS1: null, homozygous diploid, systematic mutation set PMID:23403841
- TGL4: null, homozygous diploid, systematic mutation set PMID:23403841
- TGS1: null, homozygous diploid, systematic mutation set PMID:23403841
- THI22: null, homozygous diploid, systematic mutation set PMID:23403841
- TIR4: null, homozygous diploid, systematic mutation set PMID:23403841
- TMA10: null, homozygous diploid, systematic mutation set PMID:23403841
- TMH18: null, homozygous diploid, systematic mutation set PMID:23403841
- TMT1: null, homozygous diploid, systematic mutation set PMID:23403841
- TOM1: null, homozygous diploid, systematic mutation set PMID:23403841
- TOP1: null, homozygous diploid, systematic mutation set PMID:23403841
- TOS1: null, homozygous diploid, systematic mutation set PMID:23403841
- TPK1: null, homozygous diploid, systematic mutation set PMID:23403841
- TPK3: null, homozygous diploid, systematic mutation set PMID:23403841
- TPO1: null, homozygous diploid, systematic mutation set PMID:23403841
- TPO2: null, homozygous diploid, systematic mutation set PMID:23403841
- TPO5: null, homozygous diploid, systematic mutation set PMID:23403841
- TPS2: null, homozygous diploid, systematic mutation set PMID:23403841
- TRF5: null, homozygous diploid, systematic mutation set PMID:23403841
- TRM2 (tRNA (uracil(54)-C(5))-methyltransferase): null, homozygous diploid, systematic mutation set PMID:23403841
- TRM9 (tRNA (carboxymethyluridine(34)-5-O)-methyltransferase): null, homozygous diploid, systematic mutation set PMID:23403841
- TRP1: null, homozygous diploid, systematic mutation set PMID:23403841
- TRP4: null, homozygous diploid, systematic mutation set PMID:23403841
- TRX2: null, homozygous diploid, systematic mutation set PMID:23403841
- TUM1: null, homozygous diploid, systematic mutation set PMID:23403841
- TVP15: null, homozygous diploid, systematic mutation set PMID:23403841
- TVP38: null, homozygous diploid, systematic mutation set PMID:23403841
- UBC8: null, homozygous diploid, systematic mutation set PMID:23403841
- UBP1: null, homozygous diploid, systematic mutation set PMID:23403841
- UBP14: null, homozygous diploid, systematic mutation set PMID:23403841
- UBX7: null, homozygous diploid, systematic mutation set PMID:23403841
- UGA2 (succinate-semialdehyde dehydrogenase (NAD(P)(+))): null, homozygous diploid, systematic mutation set PMID:23403841
- UGA4: null, homozygous diploid, systematic mutation set PMID:23403841
- UIP3: null, homozygous diploid, systematic mutation set PMID:23403841
- UIP4: null, homozygous diploid, systematic mutation set PMID:23403841
- ULI1 (Uli1p): null, homozygous diploid, systematic mutation set PMID:23403841
- ULS1: null, homozygous diploid, systematic mutation set PMID:23403841
- URA5: null, homozygous diploid, systematic mutation set PMID:23403841
- URH1: null, homozygous diploid, systematic mutation set PMID:23403841
- VBA5 (basic amino acid transporter): null, homozygous diploid, systematic mutation set PMID:23403841
- VHS3: null, homozygous diploid, systematic mutation set PMID:23403841
- VPH2: null, homozygous diploid, systematic mutation set PMID:23403841
- VPS38: null, homozygous diploid, systematic mutation set PMID:23403841
- VPS5: null, homozygous diploid, systematic mutation set PMID:23403841
- VPS501: null, homozygous diploid, systematic mutation set PMID:23403841
- VRP1: null, homozygous diploid, systematic mutation set PMID:23403841
- VTC2: null, homozygous diploid, systematic mutation set PMID:23403841
- VTS1: null, homozygous diploid, systematic mutation set PMID:23403841
- WHI2: null, homozygous diploid, systematic mutation set PMID:23403841
- WTM1 (transcriptional modulator): null, homozygous diploid, systematic mutation set PMID:23403841
- WWM1: null, homozygous diploid, systematic mutation set PMID:23403841
- XBP1: null, homozygous diploid, systematic mutation set PMID:23403841
- YAF9: null, homozygous diploid, systematic mutation set PMID:23403841
- YAL037W: null, homozygous diploid, systematic mutation set PMID:23403841
- YAL056C-A: null, homozygous diploid, systematic mutation set PMID:23403841
- YAL066W: null, homozygous diploid, systematic mutation set PMID:23403841
- YAR047C: null, homozygous diploid, systematic mutation set PMID:23403841
- YBL065W: null, homozygous diploid, systematic mutation set PMID:23403841
- YBL081W: null, homozygous diploid, systematic mutation set PMID:23403841
- YBL094C: null, homozygous diploid, systematic mutation set PMID:23403841
- YBL096C: null, homozygous diploid, systematic mutation set PMID:23403841
- YBL100C: null, homozygous diploid, systematic mutation set PMID:23403841
- YBR099C: null, homozygous diploid, systematic mutation set PMID:23403841
- YBR116C: null, homozygous diploid, systematic mutation set PMID:23403841
- YBR134W: null, homozygous diploid, systematic mutation set PMID:23403841
- YBR138C: null, homozygous diploid, systematic mutation set PMID:23403841
- YBR184W: null, homozygous diploid, systematic mutation set PMID:23403841
- YBR225W: null, homozygous diploid, systematic mutation set PMID:23403841
- YBR259W: null, homozygous diploid, systematic mutation set PMID:23403841
- YCK1: null, homozygous diploid, systematic mutation set PMID:23403841
- YCL023C: null, homozygous diploid, systematic mutation set PMID:23403841
- YCL042W: null, homozygous diploid, systematic mutation set PMID:23403841
- YCR022C: null, homozygous diploid, systematic mutation set PMID:23403841
- YCR101C: null, homozygous diploid, systematic mutation set PMID:23403841
- YCX1: null, homozygous diploid, systematic mutation set PMID:23403841
- YDL041W: null, homozygous diploid, systematic mutation set PMID:23403841
- YDL177C: null, homozygous diploid, systematic mutation set PMID:23403841
- YDL199C: null, homozygous diploid, systematic mutation set PMID:23403841
- YDL211C: null, homozygous diploid, systematic mutation set PMID:23403841
- YDL241W: null, homozygous diploid, systematic mutation set PMID:23403841
- YDR008C: null, homozygous diploid, systematic mutation set PMID:23403841
- YDR029W: null, homozygous diploid, systematic mutation set PMID:23403841
- YDR124W: null, homozygous diploid, systematic mutation set PMID:23403841
- YDR149C: null, homozygous diploid, systematic mutation set PMID:23403841
- YDR154C: null, homozygous diploid, systematic mutation set PMID:23403841
- YDR220C: null, homozygous diploid, systematic mutation set PMID:23403841
- YDR274C: null, homozygous diploid, systematic mutation set PMID:23403841
- YDR338C: null, homozygous diploid, systematic mutation set PMID:23403841
- YDR415C: null, homozygous diploid, systematic mutation set PMID:23403841
- YDR444W: null, homozygous diploid, systematic mutation set PMID:23403841
- YEA4: null, homozygous diploid, systematic mutation set PMID:23403841
- YEH2: null, homozygous diploid, systematic mutation set PMID:23403841
- YEL045C: null, homozygous diploid, systematic mutation set PMID:23403841
- YER087C-A: null, homozygous diploid, systematic mutation set PMID:23403841
- YER137C: null, homozygous diploid, systematic mutation set PMID:23403841
- YER187W: null, homozygous diploid, systematic mutation set PMID:23403841
- YET2: null, homozygous diploid, systematic mutation set PMID:23403841
- YFL012W (uncharacterized protein): null, homozygous diploid, systematic mutation set PMID:23403841
- YFL013W-A: null, homozygous diploid, systematic mutation set PMID:23403841
- YFL015C: null, homozygous diploid, systematic mutation set PMID:23403841
- YFL019C: null, homozygous diploid, systematic mutation set PMID:23403841
- YFL040W: null, homozygous diploid, systematic mutation set PMID:23403841
- YFL051C: null, homozygous diploid, systematic mutation set PMID:23403841
- YFR018C: null, homozygous diploid, systematic mutation set PMID:23403841
- YGL041C: null, homozygous diploid, systematic mutation set PMID:23403841
- YGL114W: null, homozygous diploid, systematic mutation set PMID:23403841
- YGL118C: null, homozygous diploid, systematic mutation set PMID:23403841
- YGR107W: null, homozygous diploid, systematic mutation set PMID:23403841
- YGR117C: null, homozygous diploid, systematic mutation set PMID:23403841
- YGR127W: null, homozygous diploid, systematic mutation set PMID:23403841
- YGR153W (uncharacterized protein): null, homozygous diploid, systematic mutation set PMID:23403841
- YGR176W: null, homozygous diploid, systematic mutation set PMID:23403841
- YGR219W: null, homozygous diploid, systematic mutation set PMID:23403841
- YGR242W: null, homozygous diploid, systematic mutation set PMID:23403841
- YHB1 (flavohemoglobin): null, homozygous diploid, systematic mutation set PMID:23403841
- YHI9: null, homozygous diploid, systematic mutation set PMID:23403841
- YHL037C: null, homozygous diploid, systematic mutation set PMID:23403841
- YHR125W: null, homozygous diploid, systematic mutation set PMID:23403841
- YIL025C: null, homozygous diploid, systematic mutation set PMID:23403841
- YIL055C: null, homozygous diploid, systematic mutation set PMID:23403841
- YIL067C: null, homozygous diploid, systematic mutation set PMID:23403841
- YIL086C: null, homozygous diploid, systematic mutation set PMID:23403841
- YIL089W: null, homozygous diploid, systematic mutation set PMID:23403841
- YJL043W: null, homozygous diploid, systematic mutation set PMID:23403841
- YJL175W: null, homozygous diploid, systematic mutation set PMID:23403841
- YJL218W: null, homozygous diploid, systematic mutation set PMID:23403841
- YJR079W: null, homozygous diploid, systematic mutation set PMID:23403841
- YJR154W: null, homozygous diploid, systematic mutation set PMID:23403841
- YKE2: null, homozygous diploid, systematic mutation set PMID:23403841
- YKL063C: null, homozygous diploid, systematic mutation set PMID:23403841
- YKL066W: null, homozygous diploid, systematic mutation set PMID:23403841
- YKL070W: null, homozygous diploid, systematic mutation set PMID:23403841
- YKL091C: null, homozygous diploid, systematic mutation set PMID:23403841
- YKL097C: null, homozygous diploid, systematic mutation set PMID:23403841
- YKL107W: null, homozygous diploid, systematic mutation set PMID:23403841
- YKL131W: null, homozygous diploid, systematic mutation set PMID:23403841
- YKL147C: null, homozygous diploid, systematic mutation set PMID:23403841
- YKR041W: null, homozygous diploid, systematic mutation set PMID:23403841
- YKR047W: null, homozygous diploid, systematic mutation set PMID:23403841
- YKU70: null, homozygous diploid, systematic mutation set PMID:23403841
- YLR012C: null, homozygous diploid, systematic mutation set PMID:23403841
- YLR031W: null, homozygous diploid, systematic mutation set PMID:23403841
- YLR036C: null, homozygous diploid, systematic mutation set PMID:23403841
- YLR111W (uncharacterized protein): null, homozygous diploid, systematic mutation set PMID:23403841
- YLR255C (uncharacterized protein): null, homozygous diploid, systematic mutation set PMID:23403841
- YLR280C: null, homozygous diploid, systematic mutation set PMID:23403841
- YLR334C: null, homozygous diploid, systematic mutation set PMID:23403841
- YLR349W: null, homozygous diploid, systematic mutation set PMID:23403841
- YLR456W: null, homozygous diploid, systematic mutation set PMID:23403841
- YML009W-B: null, homozygous diploid, systematic mutation set PMID:23403841
- YML119W: null, homozygous diploid, systematic mutation set PMID:23403841
- YMR1: null, homozygous diploid, systematic mutation set PMID:23403841
- YMR103C: null, homozygous diploid, systematic mutation set PMID:23403841
- YMR114C: null, homozygous diploid, systematic mutation set PMID:23403841
- YMR119W-A: null, homozygous diploid, systematic mutation set PMID:23403841
- YMR135W-A: null, homozygous diploid, systematic mutation set PMID:23403841
- YMR158W-B: null, homozygous diploid, systematic mutation set PMID:23403841
- YMR193C-A: null, homozygous diploid, systematic mutation set PMID:23403841
- YMR320W: null, homozygous diploid, systematic mutation set PMID:23403841
- YNL034W: null, homozygous diploid, systematic mutation set PMID:23403841
- YNL108C (uncharacterized protein): null, homozygous diploid, systematic mutation set PMID:23403841
- YNL109W: null, homozygous diploid, systematic mutation set PMID:23403841
- YNL140C: null, homozygous diploid, systematic mutation set PMID:23403841
- YNL179C: null, homozygous diploid, systematic mutation set PMID:23403841
- YNL285W: null, homozygous diploid, systematic mutation set PMID:23403841
- YNL296W: null, homozygous diploid, systematic mutation set PMID:23403841
- YNL303W: null, homozygous diploid, systematic mutation set PMID:23403841
- YNR021W: null, homozygous diploid, systematic mutation set PMID:23403841
- YNR042W: null, homozygous diploid, systematic mutation set PMID:23403841
- YOL050C: null, homozygous diploid, systematic mutation set PMID:23403841
- YOL118C: null, homozygous diploid, systematic mutation set PMID:23403841
- YOL160W: null, homozygous diploid, systematic mutation set PMID:23403841
- YOP1: null, homozygous diploid, systematic mutation set PMID:23403841
- YOR008C-A: null, homozygous diploid, systematic mutation set PMID:23403841
- YOR019W (uncharacterized protein): null, homozygous diploid, systematic mutation set PMID:23403841
- YOR041C: null, homozygous diploid, systematic mutation set PMID:23403841
- YOR199W: null, homozygous diploid, systematic mutation set PMID:23403841
- YOR248W: null, homozygous diploid, systematic mutation set PMID:23403841
- YOX1: null, homozygous diploid, systematic mutation set PMID:23403841
- YPL035C: null, homozygous diploid, systematic mutation set PMID:23403841
- YPL039W: null, homozygous diploid, systematic mutation set PMID:23403841
- YPL102C: null, homozygous diploid, systematic mutation set PMID:23403841
- YPL182C: null, homozygous diploid, systematic mutation set PMID:23403841
- YPL264C: null, homozygous diploid, systematic mutation set PMID:23403841
- YPR012W: null, homozygous diploid, systematic mutation set PMID:23403841
- YPR014C: null, homozygous diploid, systematic mutation set PMID:23403841
- YPR076W: null, homozygous diploid, systematic mutation set PMID:23403841
- YPR096C: null, homozygous diploid, systematic mutation set PMID:23403841
- YPR126C: null, homozygous diploid, systematic mutation set PMID:23403841
- YPR196W: null, homozygous diploid, systematic mutation set PMID:23403841
- YPS7: null, homozygous diploid, systematic mutation set PMID:23403841
- YPT32: null, homozygous diploid, systematic mutation set PMID:23403841
- YRM1: null, homozygous diploid, systematic mutation set PMID:23403841
- YSP2: null, homozygous diploid, systematic mutation set PMID:23403841
- YVH1: null, homozygous diploid, systematic mutation set PMID:23403841
- ZDS1: null, homozygous diploid, systematic mutation set PMID:23403841
- ZNF1: null, homozygous diploid, systematic mutation set PMID:23403841

Phenotype: resistance to chemicals: decreased (benzo[a]pyrene)
Parent terms: is a resistance to chemicals: decreased
